Curated Gene Ontology annotations of one organism
Evidence codes: IDA direct assay; IPI physical interaction

integrin binding (molecular function, GO:0005178)
- L0MZ46 (Ayadualin): enables, IDA PMID:25724270

protein binding (molecular function, GO:0005515)
- L0MZ37 (Ayaconin): enables, IPI with UniProtKB:P00748 PMID:35817195

toxin activity (molecular function, GO:0090729)
- L0MZ37: enables, IDA PMID:35817195
- L0MZ46: enables, IDA PMID:25724270

hematophagy (biological process, GO:0140106)
- L0MZ37: involved in, IDA PMID:35817195
- L0MZ46: involved in, IDA PMID:25724270

venom-mediated suppression of blood coagulation, intrinsic pathway (biological process, GO:0140184)
- L0MZ37: involved in, IDA PMID:35817195
- L0MZ46: involved in, IDA PMID:25724270

Organism: Lutzomyia ayacuchensis
